# sideroblasts

Organism: Homo sapiens
Source: Harmonizome dataset GeneRIF Biological Term Annotations
Set type: biological term
Association: gene-biological term associations from literature-supported statements describing functions of genes
Measurement: association by literature curation

Genes (9):
FXN, TET2, CALR, ABCB7, JAK2, ASXL1, MPL, SF3B1, FTMT
